Organism: Rattus norvegicus
Source: miEAA, GO Annotations indirect mature

microRNAs (6):
- rno-miR-10b-5p
- rno-miR-124-3p
- rno-miR-376b-5p
- rno-miR-206-3p
- rno-let-7d-5p
- rno-miR-134-5p

microRNA set: regulation of collateral sprouting (GO:0048670)
